# WAY-620152

Organism: Homo sapiens
Source: Probes & Drugs

Targets (4):
- DNMT1 (DNA methyltransferase 1): biochemical pActivity 5.14
- L3MBTL1 (L3MBTL histone methyl-lysine binding protein 1): biochemical pActivity 6.1
- TDP1 (tyrosyl-DNA phosphodiesterase 1): biochemical pActivity 5.1
- USP2 (ubiquitin specific peptidase 2): biochemical pActivity 4.7
